# polycystic kidney disease 5

Organism: Homo sapiens
Source: Rat Genome Database disease ontology annotations
Evidence codes: IAGP association of genotype and phenotype

A autosomal recessive polycystic kidney disease that has material basis in autosomal dominant inheritance of homozygous mutation in the DZIP1L gene on chromosome 3q22.

Genes annotated directly (1):
- DZIP1L (DAZ interacting zinc finger protein 1 like): IAGP from ClinVar; IAGP from OMIM; IAGP from ClinVar PMID:25741868; 1 more

Identifier: DOID:0080273
Synonyms: DZIP1L-RELATED CONDITION; PKD5
Parent terms: is a autosomal recessive polycystic kidney disease
